Respiratory Distress Syndrome, Newborn
Homo sapiens, Enrichr library DisGeNET

Set type: genes associated with a disease
Resource: https://www.disgenet.org

Genes (56):
ABCA3, ADCY9, AKT1, ARSD, ATD, ATF2, ATM, CCN2, CYP1A2, CYP3A5, CYP3A7, ELANE, EPO, F3, FOXA2, GATA6, GDNF, GSTK1, HPGDS, HSPA1A, HSPA1B, IL10, IL1A, IL1B, IL6,
MBL2, MBL3P, MEGF10, MIF, MMP9, NDST1, NKX2-1, NOS3, NPSR1, NR3C1, PLA2G1B, PLA2G2A, PLA2G6, PRPH, PRPH2, RAD1, RHO, ROM1, RSPH1, SCGB1A1, SCNN1A, SERPINA1, SERPINB1, SFTPA1, SFTPA2,
SFTPB, SFTPC, SFTPD, SLCO6A1, TNF, TNNT2
